Organism: Mus musculus
Source: miEAA, miRTarBase mature

microRNAs (1):
mmu-miR-17-5p

microRNA set: Scp2
